# AGCAACG

Organism: Gallus gallus
Source: miEAA, miRBase Seed family mature

microRNAs (1):
gga-miR-1720-3p
